Organism: Homo sapiens
Source: DIANA-TarBase v9

Targets supported by HITS-CLIP (660):
AAK1, ABCA2, ABHD6, ABRACL, AC005726.1, ACO2, ACOT7, ACTB, ACTN1, ACVR2A, ADAMTS6, ADCY6, ADSS2, AGAP2, AGO3, AGO4, AK5, AKAP6, AKR1B1, ALDH1L1, ALG3, AMFR, AMIGO2, ANGEL1, ANK3,
ANKHD1, ANKHD1-EIF4EBP3, ANKLE2, ANKRD50, ANO3, AP1G1, AP1M2, AP2B1, AP2M1, AP3D1, APC, APH1A, ARF6, ARFGAP2, ARFGEF1, ARFGEF3, ARHGAP17, ARHGAP26, ARHGAP35, ARHGEF12, ARID2, ARID5B, ARVCF, ASH1L, ASPNAT,
ATF1, ATL1, ATP1A1, ATP2B4, ATP6V1A, ATP6V1E1, ATPAF1, ATRNL1, ATXN7L3, AUTS2, B4GAT1, BAG6, BBS1, BBS2, BBX, BDP1, BIRC6, BIVM, BIVM-ERCC5, BLTP2, BRD4, BSN, BTBD7, BTD, BTF3L4,
BUB1B, CACNA2D2, CACNG8, CALM1, CAMSAP1, CAND2, CANT1, CAVIN1, CCDC125, CCDC28A, CCDC88A, CCND2, CD151, CDC14B, CDC27, CDH13, CDK13, CDK5R2, CDK6, CDKL5, CELF4, CEMIP, CEMIP2, CENPB, CEP15,
CEP164, CEP350, CHD2, CHD9, CHMP1A, CHRM1, CISD3, CLCC1, CLCN5, CLIP1, CLSTN1, CNDP2, CNTFR, CNTN1, CNTNAP2, COL1A1, COL4A2, COL6A1, CORO1B, CPEB1, CRIM1, CRIP2, CRTC3, CSDE1, CSNK1A1,
CSPG4, CSPG5, CSTF2, CTNNB1, CTSD, CTXND1, CUL3, CYB5A, CYB5B, CZIB, DAAM2, DCAF5, DCHS1, DCTN4, DDA1, DDB1, DDX3Y, DHX30, DHX38, DIP2C, DIS3, DKK3, DLGAP1, DLST, DMAC2,
DNAH6, DNAJA4, DNAJC10, DNM2, DNMT3A, DOHH, DOP1B, DPP8, DPYSL2, DTX3, DUSP22, DYNLL2, ECE2, ECPAS, EEF1AKMT4-ECE2, EFR3A, EHD4, EI24, EIF1B, EIF2AK4, EIF4G2, EIF4G3, EIF6, ELL, ELL2,
EMC2, ENC1, ENO2, ENSG00000125695, ENSG00000251537, ENSG00000256349, ENSG00000260836, ENSG00000267699, ENSG00000285238, ENSG00000285245, ENSG00000285542, ENSG00000289027, EPAS1, EPHA1, EPHB1, ERBB2, ERCC6, EXT2, EZH1, FAM117B, FAM149B1, FAM171B, FAM20B, FASTKD5, FBXO10,
FBXO3, FERMT2, FGF14, FGFR2, FHL3, FIBP, FIGNL1, FITM2, FKBP15, FMC1-LUC7L2, FN1, FOCAD, FOSL2, FOXM1, FRMD6, FRS2, FSTL1, FUBP3, GALM, GAPDH, GATA3, GDI1, GEMIN4, GEMIN8, GFRA2,
GIN1, GJC2, GLCCI1, GNB4, GOPC, GPBP1L1, GPD1, GPHN, GRIA2, GRINA, GRK2, GTF2F1, GUK1, H2BC13, H2BC15, H2BC17, H2BC21, H2BC4, H4C1, H4C2, HBEGF, HCN2, HDAC4, HECTD1, HEPACAM,
HERC1, HHIP, HIC2, HIPK3, HMGCS1, HNRNPA3, HOMER1, HSP90AA1, HSPA2, HSPH1, HYOU1, ID1, IFT172, INA, ING4, INPP1, INPP4A, INTS7, INTU, IRF2, ITGAV, ITGB1BP1, ITPKB, ITPR1, JAK1,
JUN, KALRN, KATNB1, KAZN, KCNG1, KCNJ6, KCNK10, KCTD12, KDM4A, KDM5B, KDM6A, KDR, KEAP1, KIAA1549L, KIF1A, KIF21A, KIF26A, KIF3C, KLHDC2, KLHL18, KMT2C, KNOP1, KRAS, KREMEN1, KRT18,
KRT19, KRT80, LLGL1, LMO2, LRP1, LRP10, LRPPRC, LRRC14, LRRC8A, LSM14B, LTBP4, LYL1, M1AP, MAGI1, MAN1A2, MAN2A1, MAP2, MAP7D3, MAPK8, MAPRE3, MAPT, MARK1, MARK2, MARS1, MAST3,
MAT2A, MBD2, MBD5, MBNL1, MBTPS1, MCF2, MCF2L2, MCM6, MDK, MECOM, MED1, MED24, MED27, MEIS2, MFGE8, MGLL, MIDN, MIS12, MMP16, MMUT, MPHOSPH10, MPPED1, MRPL16, MRPL40, MRPL45,
MRTFB, MTCL1, MTMR2, MTMR3, MTSS1, MX1, MYB, MYBBP1A, MYO1B, MYO5C, N4BP2, NACAD, NACC2, NAGA, NAP1L4, NBAS, NCK2, NCOA1, NCOA2, NDUFA10, NDUFV1, NEGR1, NELL1, NELL2, NEMF,
NEO1, NFIB, NFIX, NFKB2, NHSL2, NLGN1, NOL4, NOP56, NOP9, NOTCH1, NOTCH2, NPTX1, NR1D2, NR3C2, NRP1, NSG1, NTNG2, NUDCD3, NUP155, NUP85, NWD2, OAZ2, OBSL1, OLA1, OLFML2B,
ORC5, OSER1, P2RX5-TAX1BP3, P3H4, P4HTM, PALS2, PAN2, PAPOLA, PCDH17, PCDH19, PCMT1, PCSK2, PDE10A, PDE1C, PDE6B, PDGFRB, PDIA3, PEBP1, PEG3, PFKFB3, PGRMC1, PHF1, PHF12, PIK3CB, PINK1,
PIP4K2B, PIP5KL1, PKN2, PLD2, PLEKHM2, PLP1, PLXNB3, PNISR, PNRC1, POLR1A, POU2F1, PPARGC1B, PPFIA4, PPM1A, PPM1H, PPM1L, PPP5C, PPP6R3, PREX2, PRKAA1, PRKDC, PRRC2B, PRRC2C, PRSS8, PSME4,
PSPC1, PTBP2, PTGFRN, PTK2B, PTPN23, PTPRJ, PUF60, PURA, PURB, PWWP3A, PYGB, QSOX1, RAB21, RAB3IP, RAB7A, RAD51C, RALBP1, RALGPS2, RAPGEF1, RASD1, RBFOX2, RBM12, RBM4, RCAN2, RCBTB1,
RFC1, RHBDL3, RIC1, RIMBP2, RIT2, RNF216, RPL13, RPS6, RPS6KC1, RSKR, RTTN, RUSC1, RYR2, SATB2, SCAMP1, SCAMP5, SCG3, SCN1A, SEC24B, SEC24C, SECISBP2, SEMA4C, SEMA7A, SEPTIN2, SEPTIN9,
SETD2, SETD3, SETDB1, SEZ6L2, SGIP1, SGMS1, SH3D19, SH3GLB1, SHANK2, SHOC2, SIDT2, SIKE1, SIPA1L3, SLC1A1, SLC20A2, SLC25A28, SLC25A38, SLC25A46, SLC26A2, SLC2A12, SLC2A3, SLC2A6, SLC32A1, SLC35B4, SLC6A1,
SLC6A15, SLC6A17, SLC6A8, SLIT1, SLMAP, SMAD4, SMARCA5, SMARCD2, SMCHD1, SMOC1, SMURF2, SNCA, SNCB, SNIP1, SNX14, SOBP, SOCS6, SORBS3, SPARC, SPIRE1, SPRED1, SPTAN1, SRI, SRSF2, SRSF5,
SS18L1, STAU1, STAU2, STK32A, STK35, STRADA, STRN3, SUSD3, SWAP70, SYNE1, SYNJ2, SYNJ2BP, SYT1, SYT11, TACC1, TAF1, TAGLN2, TANC1, TAX1BP3, TBC1D8B, TBC1D9B, TBCK, TBL1XR1, TENT4B, TF,
THOP1, THRA, THSD7A, TKT, TMEM130, TMEM150C, TMEM259, TMEM59, TMEM59L, TMSB4X, TNR, TOLLIP, TPBG, TRAF3, TRIM16, TRIP12, TRPM7, TRRAP, TSC1, TSN, TUT4, TXNIP, UBA5, UBA7, UBE2D2,
UBN2, UBR2, UBR4, UBTF, UGGT1, UHMK1, UNC79, UQCRFS1, USP24, USP34, USP54, USP9X, UTP6, VAMP3, VAV3, VDAC1, VIM, VPS13A, WAC, WASHC2A, WDFY3, WDR1, WDR13, WEE1, WIZ,
WNK1, WRAP53, XTBD1, YEATS2, YKT6, YWHAB, YWHAE, YY1, ZBED1, ZBTB22, ZBTB33, ZBTB43, ZBTB47, ZC3H18, ZC3H6, ZC3H7B, ZFP36L1, ZFY, ZFYVE28, ZFYVE9, ZHX3, ZMAT4, ZMYM3, ZNF212, ZNF264,
ZNF281, ZNF292, ZNF512B, ZNF524, ZNF532, ZNF610, ZNF652, ZNF654, ZSCAN25, ZYX

Targets supported by HITS-CLIP, PAR-CLIP (114):
- ACTN4 (actinin alpha 4)
- ADNP (activity dependent neuroprotector homeobox)
- AGO2 (argonaute RISC catalytic component 2)
- AHDC1 (AT-hook DNA binding motif containing 1)
- AKAP12 (A-kinase anchoring protein 12)
- ALDH18A1 (aldehyde dehydrogenase 18 family member A1)
- ANKRD11 (ankyrin repeat domain 11)
- ARL6IP4 (ARF like GTPase 6 interacting protein 4)
- ARPC2 (actin related protein 2/3 complex subunit 2)
- ATP5F1A (ATP synthase F1 subunit alpha)
- BHLHE40 (basic helix-loop-helix family member e40)
- C6orf62 (chromosome 6 open reading frame 62)
- CBX5 (chromobox 5)
- CDC37 (cell division cycle 37, HSP90 cochaperone)
- CHD4 (chromodomain helicase DNA binding protein 4)
- CHD7 (chromodomain helicase DNA binding protein 7)
- CHMP1B (charged multivesicular body protein 1B)
- CKAP5 (cytoskeleton associated protein 5)
- CLASRP (CLK4 associating serine/arginine rich protein)
- CPSF6 (cleavage and polyadenylation specific factor 6)
- CREBRF (CREB3 regulatory factor)
- CSNK2A1 (casein kinase 2 alpha 1)
- CYP51A1 (cytochrome P450 family 51 subfamily A member 1)
- DCAF1 (DDB1 and CUL4 associated factor 1)
- DNAJA1 (DnaJ heat shock protein family (Hsp40) member A1)
- DSP (desmoplakin)
- DYNC1H1 (dynein cytoplasmic 1 heavy chain 1)
- EIF3L (eukaryotic translation initiation factor 3 subunit L)
- EPS15L1 (epidermal growth factor receptor pathway substrate 15 like 1)
- FASN (fatty acid synthase)
- FAT1 (FAT atypical cadherin 1)
- FGFRL1 (fibroblast growth factor receptor like 1)
- FLNA (filamin A)
- FLNB (filamin B)
- FSCN1 (fascin actin-bundling protein 1)
- FTSJ3 (FtsJ RNA 2'-O-methyltransferase 3)
- GPRC5A (G protein-coupled receptor class C group 5 member A)
- GPT2 (glutamic--pyruvic transaminase 2)
- H1-0 (H1.0 linker histone)
- HDGFL2 (HDGF like 2)
- HDLBP (high density lipoprotein binding protein)
- HIPK2 (homeodomain interacting protein kinase 2)
- HMGA2 (high mobility group AT-hook 2)
- HNRNPR (heterogeneous nuclear ribonucleoprotein R)
- HNRNPUL1 (heterogeneous nuclear ribonucleoprotein U like 1)
- ILF3 (interleukin enhancer binding factor 3)
- ISG20L2 (interferon stimulated exonuclease gene 20 like 2)
- ITGB4 (integrin subunit beta 4)
- KIF1B (kinesin family member 1B)
- KIF3B (kinesin family member 3B)
- KMT2D (lysine methyltransferase 2D)
- KRT8 (keratin 8)
- LATS1 (large tumor suppressor kinase 1)
- LGALS1 (galectin 1)
- LUC7L2 (LUC7 like 2, pre-mRNA splicing factor)
- MDM2 (MDM2 proto-oncogene)
- MINK1 (misshapen like kinase 1)
- MYBL2 (MYB proto-oncogene like 2)
- MYH9 (myosin heavy chain 9)
- NACC1 (nucleus accumbens associated 1)
- NTMT1 (N-terminal Xaa-Pro-Lys N-methyltransferase 1)
- PAF1 (PAF1 component of Paf1/RNA polymerase II complex)
- PLEC (plectin)
- PNN (pinin, desmosome associated protein)
- POLR3D (RNA polymerase III subunit D)
- PPM1G (protein phosphatase, Mg2+/Mn2+ dependent 1G)
- PPP2R1B (protein phosphatase 2 scaffold subunit Abeta)
- PRDM2 (PR/SET domain 2)
- PRPF8 (pre-mRNA processing factor 8)
- PSAP (prosaposin)
- PSMC3 (proteasome 26S subunit, ATPase 3)
- PSMD3 (proteasome 26S subunit, non-ATPase 3)
- PTPRF (protein tyrosine phosphatase receptor type F)
- RAB11FIP4 (RAB11 family interacting protein 4)
- RACK1 (receptor for activated C kinase 1)
- RAI1 (retinoic acid induced 1)
- RALGDS (ral guanine nucleotide dissociation stimulator)
- RAP2B (RAP2B, member of RAS oncogene family)
- RARA (retinoic acid receptor alpha)
- RHOB (ras homolog family member B)
- RIMS3 (regulating synaptic membrane exocytosis 3)
- RPL11 (ribosomal protein L11)
- RPS6KB1 (ribosomal protein S6 kinase B1)
- SECISBP2L (SECIS binding protein 2 like)
- SEPTIN7 (septin 7)
- SERPINE1 (serpin family E member 1)
- SETD5 (SET domain containing 5)
- SF3B1 (splicing factor 3b subunit 1)
- SLC3A2 (solute carrier family 3 member 2)
- SND1 (staphylococcal nuclease and tudor domain containing 1)
- SNRNP200 (small nuclear ribonucleoprotein U5 subunit 200)
- SPEN (spen family transcriptional repressor)
- SPTBN1 (spectrin beta, non-erythrocytic 1)
- SREBF1 (sterol regulatory element binding transcription factor 1)
- SUPT16H (SPT16 homolog, facilitates chromatin remodeling subunit)
- SYNPO (synaptopodin)
- TAOK2 (TAO kinase 2)
- THAP4 (THAP domain containing 4)
- TLN1 (talin 1)
- TNRC6B (trinucleotide repeat containing adaptor 6B)
- TOP1 (DNA topoisomerase I)
- TOP2A (DNA topoisomerase II alpha)
- TRIB1 (tribbles pseudokinase 1)
- TRIM28 (tripartite motif containing 28)
- TRIO (trio Rho guanine nucleotide exchange factor)
- UBE2O (ubiquitin conjugating enzyme E2 O)
- UBXN6 (UBX domain protein 6)
- UNC13A (unc-13 homolog A)
- UNC5B (unc-5 netrin receptor B)
- VAPB (VAMP associated protein B and C)
- WDR26 (WD repeat domain 26)
- WWC1 (WW and C2 domain containing 1)
- ZBTB39 (zinc finger and BTB domain containing 39)
- ZMYND11 (zinc finger MYND-type containing 11)

Targets supported by HITS-CLIP, PAR-CLIP, qCLASH (1):
MAP1B

Targets supported by PAR-CLIP (661):
AARS1, ABHD10, ABHD17C, ABI2, ABT1, ACACA, ACIN1, ACOT9, ACVR2B, ADAM9, ADRA2B, AFDN, AGGF1, AGO1, AHCY, AHNAK, AHSA1, AKAP8L, AKT1, ALG11, ALKBH5, ALYREF, AMBRA1, AMMECR1L, AMOTL2,
ANAPC1, ANAPC2, ANAPC7, ANKRD17, ANO1, ANP32A, ANP32B, AP2A1, AP2S1, APEX2, ARAF, ARAP1, ARCN1, ARGLU1, ARHGAP29, ARHGAP39, ARID1A, ARIH1, ARIH2, ARK2N, ARL6IP1, ARRDC2, ASB6, ATAD2, ATF4,
ATF6, ATG12, ATP1A3, ATP5F1B, ATP5MC3, ATXN1L, ATXN7-1, B4GALNT4, B4GALT1, B4GALT3, BABAM1, BAG3, BAHCC1, BAP1, BAZ1B, BAZ2A, BCL2L1, BCL7B, BCL9L, BCLAF1, BCORL1, BDH1, BHLHE41, BIN1, BLOC1S6,
BLTP3A, BRD1, BRPF1, BSG, C11orf58, C1QBP, C6orf136, CALM2, CALM3, CALR, CALU, CASP3, CASZ1, CBX4, CCAR2, CCDC12, CCDC124, CCDC186, CCDC85C, CCDC9, CCND1, CCT3, CCT8, CDC34, CDC42EP1,
CDC5L, CDC73, CDCA5, CDH1, CDK5RAP2, CENPF, CENPO, CEP55, CEP85L, CFL1, CGRRF1, CHAF1A, CHD6, CIC, CKB, CLINT1, CLIP2, CLP1, CLSPN, CLTA, CNOT1, CNOT6, COA7, COL18A1, COPS5,
CPLX1, CPOX, CRAMP1, CSNK1G1, CTNNA1, CUTA, CUX1, DAB2IP, DAG1, DAZAP2, DCBLD2, DCP1A, DCP2, DDX23, DDX41, DDX47, DEF8, DHCR24, DHX16, DHX34, DLG5, DMAP1, DNAJB5, DOC2B, DOCK6,
DOK1, DPH5, DPYSL5, DRAP1, DST, DUSP3, DYRK2, E2F3, EDC4, EDF1, EEF1D, EEF1G, EEF2, EFCAB14, EFNA3, EFNB1, EGFR, EIF1, EIF2AK2, EIF2B5, EIF3A, EIF3B, EIF3M, EIF4A2, EIF4A3,
EIF4G1, ELOA, ENO1, ENSG00000198211, ENSG00000250644, ENSG00000267748, EPHA2, ERC1, ERCC3, ERF, ESF1, ESPL1, ETF1, EWSR1, EZR, FADD, FAF1, FASTKD4, FBRS, FBXL16, FBXW7, FEM1B, FGF18, FHIP1B, FHIP2A,
FKBP4, FLNC, FNBP4, FOS, FOXK2, FUBP1, GAD1, GCC1, GCOM1, GDF15, GFUS, GIGYF1, GINS1, GNAI3, GNAS, GNB1, GNL2, GOLGA2, GORAB, GOSR2, GPAT4, GPCPD1, GPS1, GRPEL1, GSE1,
GSK3A, GTF2E1, GTF3C5, H1-10, H1-2, H2BC14, HAPSTR1, HAT1, HDAC6, HEATR1, HGS, HLA-B, HMG20B, HMGA1, HNRNPA2B1, HNRNPD, HNRNPK, HNRNPM, HP1BP3, HS6ST2, HSP90AB1, HSP90B1, HSPA1B, HSPA5, HSPA8,
HSPB1, HUWE1, IDH3B, IER3, IFT54, IGF2, IGF2BP2, IGF2R, IL17RE, IMP4, INPP5F, IPO13, IRF2BPL, IRS1, IRS2, ITGA3, ITPRID2, IVNS1ABP, JARID2, JMJD6, KAT2A, KDM2A, KDM3B, KHSRP, KIAA1671,
KIF1C, KIF23, KLC1, KLC2, KLHDC3, KMT2B, KPNA2, KPNA3, KPNA6, KXD1, LARP1, LARS2, LASP1, LATS2, LCOR, LENG8, LMNA, LMNB2, LOC112694756, LOXL3, LRSAM1, LSR, LTBP3, MAFK, MAML3,
MAP1S, MAP2K1, MAP2K7, MAP3K11, MAP3K9, MAP7D1, MAPK8IP3, MAPKAP1, MAPKAPK2, MAPRE2, MAST1, MAST2, MATR3, MAX, MAZ, MBD3, MCM3, MCM7, MECP2, MED13L, MEGF8, MFAP1, MFHAS1, MFSD1, MGAT4B,
MIDEAS, MKI67, MLEC, MLLT6, MLX, MMS19, MPRIP, MRFAP1, MRPL10, MRPL11, MRPL53, MRPS18B, MRPS30, MRPS35, MSANTD4, MSL1, MT-ND1, MTA1, MTDH, MTERF3, MTERF4, MTF1, MTHFD2, MVD, MXI1,
MYC, MYCBP2, MYL6, MYO18A, MYO1C, MYO9A, MYO9B, NBL1, NBN, NCLN, NCOR2, NDFIP1, NECAB3, NELFCD, NFE2L1, NIPBL, NKD1, NKIRAS2, NLGN2, NLN, NOAZFP, NOB1, NOCT, NONO, NOP14,
NOTCH3, NR1D1, NUCLEOLIN, NUDT12, NUDT3, NUFIP2, NUP107, NUSAP1, NXPE3, NYAP1, ONECUT2, OSBPL6, OSBPL7, OSBPL8, OTUD7B, P4HB, PACSIN2, PAFAH1B2, PAK6, PARD6B, PARP2, PCDH1, PCGF3, PCNX1, PCYT1A,
PCYT2, PDCD10, PDCD5, PDE4B, PDE8A, PDIA4, PDP1, PDZD8, PER1, PES1, PEX14, PFN2, PGAM5, PGM2, PIEZO1, PIK3R2, PITPNA, PKD1, PKM, PKN1, PLAGL2, PLCB3, PLEKHA1, PLEKHH3, PLEKHJ1,
PLK1, PLXNA1, PLXNB2, PLXND1, POLA1, POLE, POLE4, POLR2A, POLR2D, PPL, PPP1R13L, PPP1R15A, PPP1R37, PPP2R1A, PPP2R5D, PPP4R1, PRKCE, PRMT1, PRNP, PROCR, PROSER2, PRR12, PRR5-ARHGAP8, PRRC2A, PRUNE1,
PSMA5, PSMC5, PSMD1, PSMD13, PSMD2, PSMD7, PSME1, PSME3IP1, PSMF1, PUM1, PWWP2A, PYCR1, PYGL, RAB10, RAB14, RABGAP1, RAD21, RANGAP1, RBBP7, RBM10, RBM15B, RBM26, RBM33, RBM39, RBSN,
RCL1, REPIN1, REV1, REXO4, RFLNB, RGP1, RIF1, RIOK3, RNF113A, RNF34, RNF40, RPL28, RPL8, RPN1, RPS11, RPS4X, RPS6KA4, RRBP1, RREB1, RRM1, RTCB, RTF2, RUVBL2, RXRB, SACK1H,
SAE1, SAMD1, SAMD4A, SART3, SBF1, SCD, SCRIB, SEC61A1, SEL1L3, SEMA6A, SEPTIN11, SET, SETD1B, SF1, SF3B2, SFPQ, SFSWAP, SGPL1, SGSH, SH2B1, SH2D3A, SHANK3, SHCBP1, SIGIRR, SLBP,
SLC35E1, SLC38A2, SLC4A2, SLC7A5, SMAD5, SMARCA4, SMARCB1, SMARCC1, SMC1A, SMC3, SMG1, SNAP29, SNPH, SOCS7, SON, SPAG5, SPATS2L, SPECC1L, SPIN4, SPINT1, SPMAP1, SPPL3, SPRY4, SPTLC1, SREBF2,
SRPRB, SRRM2, SRSF11, SRSF4, SSH1, SSR1, SSRP1, STK11, STRN4, SULF2, SUPT5H, SUPT6H, TAF1C, TAF4, TALDO1, TANC2, TBCB, TCERG1, TCF3, TCF7L2, TEAD1, TERF2, TET3, TEX2, TGFB1,
THOC2, TICRR, TIPE1, TLE4, TMCO1, TMEM164, TMEM67, TMEM94, TMF1, TNIP1, TNK2, TNKS2, TNRC18, TOM1L1, TPM2, TPR, TRABD, TRAIP, TRAK1, TRIM41, TRMT10A, TRPC6, TSHZ1, TSR1, TTF1,
TUBA1C, TUBA4A, TUBGCP3, TXN2, TXNDC12, UBE2R2, UBE2V2, UBN1, UBR3, UMPS, UNC119B, UPF2, URB2, USP5, VARS1, VAT1, VBP1, VEZT, VPS11, VPS28, VPS37B, VPS45, VSNL1, WASHC5, WDR24,
WDR33, WDR45B, WDTC1, WNT16, WWC2, XPC, XPO1, YAP1, YBX3, YOD1, YWHAG, YWHAQ, ZBTB4, ZBTB40, ZBTB7B, ZC3H4, ZCCHC24, ZDHHC8, ZFHX4, ZFP91, ZHX2, ZKSCAN1, ZNF263, ZNF282, ZNF319,
ZNF503, ZNF562, ZNF598, ZNF618, ZNF622, ZNF746, ZNF768, ZNF778, ZNF830, ZSCAN20, ZW10

microRNA: hsa-miR-3200-3p
